Compounds and their targets, Probes & Drugs
Organism: Homo sapiens
Each line gives the genes, then the name.

MAPK1 (biochemical pActivity 4.85) -> CINNARAZINE
MAPK1 (biochemical pActivity 4.95) -> REMACEMIDE
MAPK1 (biochemical pActivity 4.95) -> WL-137780
MAPK1 (biochemical pActivity 5.0); HPGD (biochemical pActivity 4.65) -> WAY-645970
MAPK1 (biochemical pActivity 5.0); HSD17B10 (biochemical pActivity 4.6) -> WAY-388333
MAPK1 (biochemical pActivity 5.0); RORC (biochemical pActivity 4.45); AMPC (biochemical pActivity 6.0) -> PD230611
MAPK1 (biochemical pActivity 5.05) -> PD226816
MAPK1 (biochemical pActivity 5.05); DNAB (biochemical pActivity 5.42); RECA (biochemical pActivity 5.69) -> WAY-320580
MAPK1 (biochemical pActivity 5.05); KDM4E (biochemical pActivity 4.4) -> PD226674
MAPK1 (biochemical pActivity 5.08) -> PD166216
MAPK1 (biochemical pActivity 5.1) -> PD158657
MAPK1 (biochemical pActivity 5.2) -> WAY-646129
MAPK1 (biochemical pActivity 5.2) -> WAY-329200
MAPK1 (biochemical pActivity 5.3) -> ERK-IN-4
MAPK1 (biochemical pActivity 5.3); PKM (biochemical pActivity 5.35) -> PD226765
MAPK1 (biochemical pActivity 5.33); MAP3K7 (covalent; biochemical pActivity 8.34); MAP2K1 (covalent; biochemical pActivity 8.09) -> PD138265
MAPK1 (biochemical pActivity 5.4) -> PD226353
MAPK1 (biochemical pActivity 5.4) -> PD226469
MAPK1 (biochemical pActivity 5.4); AMPC (biochemical pActivity 5.25); NS1 (biochemical pActivity 4.5) -> PD227314
MAPK1 (biochemical pActivity 5.4); AMPC (biochemical pActivity 5.4); LMNA (biochemical pActivity 4.7) -> PD228121
MAPK1 (biochemical pActivity 5.45) -> PD226892
MAPK1 (biochemical pActivity 5.45) -> PD232331
MAPK1 (biochemical pActivity 5.5) -> PD232555
MAPK1 (biochemical pActivity 5.5); AMPC (biochemical pActivity 4.0); ALDH1A1 (biochemical pActivity 4.95) -> PD228379
MAPK1 (biochemical pActivity 5.5); GAA (biochemical pActivity 4.3); ALDH1A1 (biochemical pActivity 5.05) -> WAY-304501
MAPK1 (biochemical pActivity 5.5); HSD17B10 (biochemical pActivity 5.4) -> CARBOXIN
MAPK1 (biochemical pActivity 5.5); MAP3K7 (inhibitor; covalent; biochemical pActivity 8.14); MAP2K1 (covalent; biochemical pActivity 8.01) -> PD138573
MAPK1 (biochemical pActivity 5.5); POLB (biochemical pActivity 4.05); NS1 (biochemical pActivity 6.45) -> WAY-299487
MAPK1 (biochemical pActivity 5.5); TSHR (biochemical pActivity 5.2) -> WAY-296922
MAPK1 (biochemical pActivity 5.5); TSHR (biochemical pActivity 5.4) -> PD226272
MAPK1 (biochemical pActivity 5.64) -> PD005821
MAPK1 (biochemical pActivity 5.7); AMPC (biochemical pActivity 5.3); RORC (biochemical pActivity 4.95) -> PD226263
MAPK1 (biochemical pActivity 5.75); RORC (biochemical pActivity 4.85); GRM5 (cellular pActivity 6.61) -> PD182868
MAPK1 (biochemical pActivity 5.75); RORC (biochemical pActivity 5.05) -> PD231475
MAPK1 (biochemical pActivity 5.78); MAP2K1 (covalent; biochemical pActivity 5.89); MAP3K7 (covalent; biochemical pActivity 7.12) -> PD134628
MAPK1 (biochemical pActivity 5.8) -> PD231449
MAPK1 (biochemical pActivity 6.0) -> PD230874
MAPK1 (biochemical pActivity 6.0); KMT2A (biochemical pActivity 4.4); MEN1 (biochemical pActivity 4.4) -> PD228723
MAPK1 (biochemical pActivity 6.05) -> PD230964
MAPK1 (biochemical pActivity 6.09); MAPK14 (biochemical pActivity 5.43) -> NAFENOPIN
